Organism: Homo sapiens
Source: Alliance of Genome Resources disease annotations
Evidence codes: IAGP association of genotype and phenotype

Associated genes (1):
- SLC26A5 (solute carrier family 26 member 5): implicated, IAGP

Disease: autosomal recessive nonsyndromic deafness 61
An autosomal recessive nonsyndromic deafness that is characterized by early childhood-onset moderate to severe sensorineural hearing loss and has material basis in mutation in the SLC26A5 gene on chromosome 7q22.
Identifier: DOID:0110513
Synonyms: autosomal recessive deafness 61; AUTOSOMAL RECESSIVE NONSYNDROMIC HEARING LOSS 61; DFNB61
Parent terms: is a autosomal recessive nonsyndromic deafness
